Organism: Rattus norvegicus
Source: Rat Genome Database disease ontology annotations
Evidence codes: ISO sequence orthology

Genes annotated directly (1):
- Hnrnpa1 (heterogeneous nuclear ribonucleoprotein A1): ISO from OMIM; ISO from ClinVar PMID:25741868

Disease: inclusion body myopathy with early-onset Paget disease of bone with or without frontotemporal dementia 3
An inclusion body myopathy with Paget disease of bone and frontotemporal dementia that has material basis in heterozygous mutation in the HNRNPA1 gene on chromosome 12q13.13.
Identifier: DOID:0111386
Synonyms: IBMPFD3; inclusion body myopathy with early-onset Paget disease with or without frontotemporal dementia 3; MSP3; multisystem proteinopathy 3
Parent terms: is a autosomal dominant disease; is a inclusion body myopathy with Paget disease of bone and frontotemporal dementia
